# PMC2136409__F8a

Organism: Homo sapiens
Source: Harmonizome dataset PFOCR Pathway Figure Associations 2023
Set type: pathway

Genetic and epigenetic mechanisms of gene regulation during lens development (Pathway Figure Optical Character Recognition, )

Genes (11):
BMP4, BMP7, CDH2, CDK2, EYA1, FOXE3, HES1, LHX2, PAX6, SIX3, SOX2

Study: PMC2136409
Link: https://pfocr.wikipathways.org/figures/PMC2136409__F8a.html
